Organism: Homo sapiens
Source: ChEA3 tissue library, adipose
Content: genes co-expressed with the factor in samples of this tissue

Co-expressed genes (300):
CHERP, CDC42EP1, SF3A2, BAG6, ZDHHC8, ZNF865, ARHGDIA, RAB11B, MLLT1, PTBP1, CSNK1D, FBRS, MED25, HSPB1, ARF1, RALY, SETD1A, CUEDC1, UBALD1, RANBP3, ACTN4, ERF, EMD, TOLLIP, SF3B4,
RARA, SART1, RFNG, GNAI2, WIZ, TMEM184B, MEN1, GNB2, TAF6, ATXN2L, EHD1, RNF208, SYDE1, SSBP3, PIP5K1C, PRRC2A, ATF6B, ZNF598, U2AF2, SGSH, SMPD4, SYVN1, PRR14, LMF2, RAI1,
SSBP4, RBM42, SCAMP4, ATG4B, CHMP1A, MTA1, FAM234A, CRTC1, ZC3H3, KHSRP, SLC75A1, AKT1S1, MRTFA, TMEM259, MOSPD3, ACD, RNPS1, TCF3, SHKBP1, STRN4, NLGN2, GDI1, CDK11B, ZNF703, SRRT,
PIGQ, MED15, TSPAN4, LTBP3, BTBD2, A4GALT, ZMIZ2, ARAF, SCAMP2, IDUA, INTS15, LEMD2, FHIP2B, UBE2I, CDC37, RAB11FIP3, WRAP73, TMUB1, LRCH4, ARL8A, CLCN7, PELP1, NAGLU, CDK2AP2, TELO2,
TMEM214, GPR137, LZTR1, UPF1, TICAM1, NDOR1, RTL8C, PPDPF, HNRNPA0, SCAF1, MINK1, GET4, TSC22D4, LZTS2, ARSA, MYPOP, INPPL1, ZNF319, NUCB1, C11orf68, ZNF358, PKN1, SF1, TRAF2, NECTIN2,
UNC93B1, LIME1, RBCK1, CYB5R3, EHD2, LRP10, MED22, RTL8A, BCL3, PPP1R18, EEFSEC, GAA, BCAR1, SAMD10, RNPEPL1, UBA1, RHOT2, TYK2, CACTIN, ZFTRAF1, NPDC1, UCKL1, PTMS, CYGB, ZYX,
INPP5E, IKBKG, ZBTB7A, CPSF1, DNM2, RING1, UBE2J2, PPP2R5B, SDF4, MAP3K10, ZFPL1, BAHCC1, RPLP1, CHMP4B, ZNF768, C1orf159, GRINA, PFN1, PHF1, ARRDC1, TRIM47, HDAC10, AXIN1, CTSA, RAB5C,
GNA12, ATP13A2, RAVER1, GPAA1, MIB2, SOCS1, EFEMP2, GIPC1, TNK2, SLC38A10, NR1H2, MAN2B2, ORAI1, STARD3, ULK1, GAS2L1, ZNF579, TRMT61A, INF2, PXDC1, GNA11, ARHGEF17, RUSC1, PPIL2, PAXX,
FRS3, FLYWCH1, KIFC3, ZC3H7B, OTUD5, SLC35C1, KIAA2013, RP4-583P15.15, CAMTA2, SIX5, ABHD17A, DDA1, MOGS, ABCA2, RNASEK, TBC1D17, ENG, AC005077.14, PAK4, GGT7, AGAP3, SPATA2, ZNF628, RUSC2, CSNK1G2,
GAK, SORBS3, WDR45B, FAM89B, WHRN, SH3GLB2, RHBDF1, SLC12A4, USP21, C11orf24, ZNF362, HM13, POFUT2, AKAP17A, SCRIB, NELFA, COASY, KIFC2, TBKBP1, FLII, RFX1, TNIP2, ZC3H18, SLC9A1, CDC42EP2,
ZGPAT, DVL3, NFKB2, ZNF213, HNRNPUL1, PTPN23, MAFK, WIPI2, YIPF3, TGFB1I1, CPTP, SPSB3, SHISA5, NELFB, MAP3K11, CTDNEP1, SAMD4B, PNKP, NSMF, PALM, TUBB4B, SLC12A7, IFITM3, TMEM86B, AGTRAP,
SHFL, CSK, INTS1, EPHB4, DCAF15, PML, DGCR2, CTBP1, FURIN, CAPN1, REXO1, BAG3, ATP13A1, UBXN6, NPEPL1, MAP1S, RABL6, MAP1LC3A, HCG4P3, PRPF19, CSNK1E, SIRT6, CHST14, PIAS3, ARHGEF1

Transcription factor: RELA (RELA proto-oncogene, NF-kB subunit)
